Set: forced
Species: Homo sapiens
Database: Harmonizome dataset GeneRIF Biological Term Annotations
Set type: biological term
Association: gene-biological term associations from literature-supported statements describing functions of genes
Measurement: association by literature curation

Genes (127):
- TFAP2C (transcription factor AP-2 gamma)
- MET (MET proto-oncogene, receptor tyrosine kinase)
- ABCA1 (ATP binding cassette subfamily A member 1)
- PLAUR (plasminogen activator, urokinase receptor)
- PAX4 (paired box 4)
- HSPB8 (heat shock protein family B (small) member 8)
- MIR143 (microRNA 143)
- MYOD1 (myogenic differentiation 1)
- TRG-CCC1-1 (tRNA-Gly (anticodon CCC) 1-1)
- MIR31 (microRNA 31)
- IDO1 (indoleamine 2,3-dioxygenase 1)
- PTGS2 (prostaglandin-endoperoxide synthase 2)
- TLE1 (TLE family member 1, transcriptional corepressor)
- ITGA9 (integrin subunit alpha 9)
- ARHGEF4 (Rho guanine nucleotide exchange factor 4)
- SKI (SKI proto-oncogene)
- CNMD (chondromodulin)
- ERN1 (endoplasmic reticulum to nucleus signaling 1)
- CCNA1 (cyclin A1)
- ARTN (artemin)
- PIAS2 (protein inhibitor of activated STAT 2)
- DCN (decorin)
- PRLR (prolactin receptor)
- RNF128 (ring finger protein 128)
- SLC39A4 (solute carrier family 39 member 4)
- LZTS1 (leucine zipper tumor suppressor 1)
- MYB (MYB proto-oncogene, transcription factor)
- CTSL (cathepsin L)
- GSTP1 (glutathione S-transferase pi 1)
- CITED1 (Cbp/p300 interacting transactivator with ED-rich tail 1)
- MEGF10 (multiple EGF like domains 10)
- EPHA4 (EPH receptor A4)
- BCL2 (BCL2 apoptosis regulator)
- DYRK1A (dual specificity tyrosine phosphorylation regulated kinase 1A)
- DDX5 (DEAD-box helicase 5)
- TLE4 (TLE family member 4, transcriptional corepressor)
- SPHK1 (sphingosine kinase 1)
- PTPN6 (protein tyrosine phosphatase non-receptor type 6)
- CCN2 (cellular communication network factor 2)
- YY1 (YY1 transcription factor)
- IGF1 (insulin like growth factor 1)
- TRPM8 (transient receptor potential cation channel subfamily M member 8)
- MCL1 (MCL1 apoptosis regulator, BCL2 family member)
- ITGAV (integrin subunit alpha V)
- MIR198 (microRNA 198)
- CXCR4 (C-X-C motif chemokine receptor 4)
- NACC1 (nucleus accumbens associated 1)
- SMAD4 (SMAD family member 4)
- WDR77 (WD repeat domain 77)
- MLLT11 (MLLT11 transcription factor 7 cofactor)
- CCL18 (C-C motif chemokine ligand 18)
- CDKN2A (cyclin dependent kinase inhibitor 2A)
- POU5F1 (POU class 5 homeobox 1)
- SCGB1A1 (secretoglobin family 1A member 1)
- PRDM2 (PR/SET domain 2)
- EPHX1 (epoxide hydrolase 1)
- GATA2 (GATA binding protein 2)
- VEGFA (vascular endothelial growth factor A)
- CCND1 (cyclin D1)
- RHOA (ras homolog family member A)
- PRKCI (protein kinase C iota)
- BRCA1 (BRCA1 DNA repair associated)
- RDH10 (retinol dehydrogenase 10)
- SIRPA (signal regulatory protein alpha)
- SNAI1 (snail family transcriptional repressor 1)
- MEF2C (myocyte enhancer factor 2C)
- MMP13 (matrix metallopeptidase 13)
- ROCK2 (Rho associated coiled-coil containing protein kinase 2)
- TLK1 (tousled like kinase 1)
- ABI3 (ABI family member 3)
- CDK4 (cyclin dependent kinase 4)
- KLF4 (KLF transcription factor 4)
- SOCS3 (suppressor of cytokine signaling 3)
- MIR490 (microRNA 490)
- CDX2 (caudal type homeobox 2)
- ANXA1 (annexin A1)
- BCL6 (BCL6 transcription repressor)
- DIAPH3 (diaphanous related formin 3)
- SFRP1 (secreted frizzled related protein 1)
- CHST11 (carbohydrate sulfotransferase 11)
- MIR34A (microRNA 34a)
- OGT (O-linked N-acetylglucosamine (GlcNAc) transferase)
- EPHB1 (EPH receptor B1)
- AGXT (alanine--glyoxylate aminotransferase)
- EFNB1 (ephrin B1)
- TAFA2 (TAFA chemokine like family member 2)
- RHOC (ras homolog family member C)
- BAG1 (BAG cochaperone 1)
- CDK1 (cyclin dependent kinase 1)
- DNAJC3 (DnaJ heat shock protein family (Hsp40) member C3)
- DGKB (diacylglycerol kinase beta)
- GJB2 (gap junction protein beta 2)
- CDKN1A (cyclin dependent kinase inhibitor 1A)
- LAPTM4B (lysosomal protein transmembrane 4 beta)
- HSPA5 (heat shock protein family A (Hsp70) member 5)
- CLDN1 (claudin 1)
- CDKN1B (cyclin dependent kinase inhibitor 1B)
- NR4A2 (nuclear receptor subfamily 4 group A member 2)
- MAOA (monoamine oxidase A)
- HMGA1 (high mobility group AT-hook 1)
- NFATC1 (nuclear factor of activated T cells 1)
- SOX2 (SRY-box transcription factor 2)
- FN1 (fibronectin 1)
- RUNX1T1 (RUNX1 partner transcriptional co-repressor 1)
- TGFB1 (transforming growth factor beta 1)
- CD99 (CD99 molecule (Xg blood group))
- WNT3A (Wnt family member 3A)
- TNF (tumor necrosis factor)
- EIF2AK4 (eukaryotic translation initiation factor 2 alpha kinase 4)
- BMP2 (bone morphogenetic protein 2)
- HSPA8 (heat shock protein family A (Hsp70) member 8)
- HYOU1 (hypoxia up-regulated 1)
- SOD3 (superoxide dismutase 3)
- TP53 (tumor protein p53)
- DBH (dopamine beta-hydroxylase)
- TFF1 (trefoil factor 1)
- GADD45A (growth arrest and DNA damage inducible alpha)
- BCL2L1 (BCL2 like 1)
- HMOX1 (heme oxygenase 1)
- HGF (hepatocyte growth factor)
- PCLO (piccolo presynaptic cytomatrix protein)
- MECOM (MDS1 and EVI1 complex locus)
- APC (APC regulator of Wnt signaling pathway)
- MYOCD (myocardin)
- BIRC5 (baculoviral IAP repeat containing 5)
- GPC3 (glypican 3)
- SFTPD (surfactant protein D)
